Signature: Leukemia_Kiiveri08_100genes_MLLTree
Species: Homo sapiens
Database: GeneSigDB
Description: Table S6 Top 100 chi-square probe sets selected for MLL in decision tree format
Tissue: Leukemia
Study organism: Human
Platform: affy_U133A
Source paper: PMID 18410693, TableS61

Genes (71):
- LGALS1 (galectin 1)
- DNAJC1 (DnaJ heat shock protein family (Hsp40) member C1)
- BABAM2 (BRISC and BRCA1 A complex member 2)
- AC104650.1
- SMAD2 (SMAD family member 2)
- TPP2 (tripeptidyl peptidase 2)
- FHIT (fragile histidine triad diadenosine triphosphatase)
- SLC35E3 (solute carrier family 35 member E3)
- RNF220 (ring finger protein 220)
- SRPRB (SRP receptor subunit beta)
- SCHIP1 (schwannomin interacting protein 1)
- RP1-170O19.21
- RHOBTB3 (Rho related BTB domain containing 3)
- MME (membrane metalloendopeptidase)
- ST3GAL5 (ST3 beta-galactoside alpha-2,3-sialyltransferase 5)
- FAIM (Fas apoptotic inhibitory molecule)
- ALOX5 (arachidonate 5-lipoxygenase)
- EGLN1 (egl-9 family hypoxia inducible factor 1)
- IGF2BP2 (insulin like growth factor 2 mRNA binding protein 2)
- LAMP5 (lysosome associated membrane protein 5)
- HENMT1 (HEN methyltransferase 1)
- VAT1L (vesicle amine transport 1 like)
- DNTT (DNA nucleotidylexotransferase)
- GFOD1 (Gfo/Idh/MocA-like oxidoreductase domain containing 1)
- SCPEP1 (serine carboxypeptidase 1)
- POLE (DNA polymerase epsilon, catalytic subunit)
- CD44 (CD44 molecule (IN blood group))
- ARPC2 (actin related protein 2/3 complex subunit 2)
- C11orf24 (chromosome 11 open reading frame 24)
- PXDN (peroxidasin)
- TCF4 (transcription factor 4)
- ADAM10 (ADAM metallopeptidase domain 10)
- PDE4B (phosphodiesterase 4B)
- CAMK2D (calcium/calmodulin dependent protein kinase II delta)
- CPEB2 (cytoplasmic polyadenylation element binding protein 2)
- MPZL1 (myelin protein zero like 1)
- WDSUB1 (WD repeat, sterile alpha motif and U-box domain containing 1)
- MAP3K5 (mitogen-activated protein kinase kinase kinase 5)
- IGFBP7 (insulin like growth factor binding protein 7)
- MTF2 (metal response element binding transcription factor 2)
- HIF1A (hypoxia inducible factor 1 subunit alpha)
- NAV1 (neuron navigator 1)
- FEZ2 (fasciculation and elongation protein zeta 2)
- SCP2 (sterol carrier protein 2)
- STK32B (serine/threonine kinase 32B)
- KMT2A (lysine methyltransferase 2A)
- KIAA0930 (KIAA0930)
- CORO1C (coronin 1C)
- PTPRC (protein tyrosine phosphatase receptor type C)
- CD72 (CD72 molecule)
- ERMP1 (endoplasmic reticulum metallopeptidase 1)
- JADE2 (jade family PHD finger 2)
- MYO5C (myosin VC)
- PRKCH (protein kinase C eta)
- MEIS1 (Meis homeobox 1)
- PDE7A (phosphodiesterase 7A)
- PLXNC1 (plexin C1)
- GIMAP4 (GTPase, IMAP family member 4)
- ELK3 (ETS transcription factor ELK3)
- NUDT7 (nudix hydrolase 7)
- TUBB6 (tubulin beta 6 class V)
- ASAP1 (ArfGAP with SH3 domain, ankyrin repeat and PH domain 1)
- BASP1 (brain abundant membrane attached signal protein 1)
- ERG (ETS transcription factor ERG)
- ATP2B4 (ATPase plasma membrane Ca2+ transporting 4)
- NSUN5 (NOP2/Sun RNA methyltransferase 5)
- TM9SF2 (transmembrane 9 superfamily member 2)
- PIK3AP1 (phosphoinositide-3-kinase adaptor protein 1)
- SORD (sorbitol dehydrogenase)
- LY75 (lymphocyte antigen 75)
- MBNL1 (muscleblind like splicing regulator 1)
